# negative regulation of peptidyl-cysteine S-nitrosylation (GO:1902083)

Organism: Homo sapiens
Source: miEAA, GO Annotations mature

microRNAs (2):
- hsa-miR-212-3p
- hsa-miR-132-3p
